GO term: putrescine catabolic process
Species: Pseudomonas aeruginosa PAO1
Database: Gene Ontology annotations
Description: The chemical reactions and pathways resulting in the breakdown of putrescine, 1,4-diaminobutane; putrescine is the metabolic precursor of spermidine and spermine.
Identifier: GO:0009447
Synonyms: putrescine breakdown; putrescine catabolism; putrescine degradation
Parent terms: is a polyamine catabolic process; is a putrescine metabolic process
Aspect: biological process
Evidence codes: IMP mutant phenotype

Genes annotated directly (2):
- spuC (aminotransferase): involved in, IMP PMID:18192388
- spuI (glutamine synthetase): involved in, IMP PMID:12081945
